Curated Gene Ontology annotations of one organism
Evidence codes: ISS sequence or structural similarity

cytoplasm (cellular component, GO:0005737)
- ADH1 (Alcohol dehydrogenase 1): located in, ISS

alcohol dehydrogenase (NAD+) activity (molecular function, GO:0004022)
- ADH1: enables, ISS

Organism: Zea luxurians
